Chronic pharyngitis and nasopharyngitis
Homo sapiens, Enrichr library PheWeb 2019

Set type: genes mapped to variants associated with a trait
Resource: http://pheweb.sph.umich.edu/

Genes (25):
- ZNF141 (zinc finger protein 141)
- AUTS2 (activator of transcription and developmental regulator AUTS2)
- PMEPA1 (prostate transmembrane protein, androgen induced 1)
- AL646016.1
- PIEZO2 (piezo type mechanosensitive ion channel component 2)
- NLRP5 (NLR family pyrin domain containing 5)
- TMEM51 (transmembrane protein 51)
- AC023590.1
- TMEM51-AS2 (TMEM51 antisense RNA 2)
- ZEB2 (zinc finger E-box binding homeobox 2)
- SLC4A2 (solute carrier family 4 member 2)
- IGFBP3 (insulin like growth factor binding protein 3)
- PHF3 (PHD finger protein 3)
- DMAC1 (distal membrane arm assembly component 1)
- ST8SIA4 (ST8 alpha-N-acetyl-neuraminide alpha-2,8-sialyltransferase 4)
- TENM2 (teneurin transmembrane protein 2)
- DLG2 (discs large MAGUK scaffold protein 2)
- GK2 (glycerol kinase 2)
- IL7R (interleukin 7 receptor)
- LCLAT1 (lysocardiolipin acyltransferase 1)
- SAMD12 (sterile alpha motif domain containing 12)
- PTP4A1 (protein tyrosine phosphatase 4A1)
- KIF2B (kinesin family member 2B)
- LRATD1 (LRAT domain containing 1)
- MANEA (mannosidase endo-alpha)
